transport of virus in multicellular host
Arabidopsis thaliana, Gene Ontology annotations

The transport of a virus between cells in a multicellular organism. The cells can be adjacent or spatially separated (e.g. in different tissues or organs).

Identifier: GO:0046739
Synonyms: spread of virus within multicellular host; viral spread within multicellular host
Parent terms: is a migration in host; is a transport of virus
Child terms with annotated genes: transport of virus in host, cell to cell (4); transport of virus in host, tissue to tissue (3)
Aspect: biological process
Evidence codes: IBA biological aspect of ancestor; IEA electronic annotation; IGI genetic interaction; IMP mutant phenotype; TAS traceable author statement

Genes annotated directly (6):
- MPI7 (CAMV movement protein interacting protein 7): acts upstream of or within, TAS PMID:11725951
- NSI (nuclear shuttle interacting): acts upstream of or within, IMP PMID:15452236
- PDLP1 (plasmodesmata-located protein 1): acts upstream of or within, IGI with PDLP2, PDLP3 PMID:20886105 | involved in, IBA; IEA
- PDLP2 (plasmodesmata-located protein 2): acts upstream of or within, IGI with PDLP3, PDLP1 PMID:20886105 | involved in, IBA; IEA
- PDLP3 (plasmodesmata-located protein 3): acts upstream of or within, IGI with PDLP2, PDLP1 PMID:20886105 | involved in, IBA; IEA
- PDLP4 (plasmodesmata-located protein 4): involved in, IBA

Further genes annotated to more specific terms (7):
CRL, ERMO2, OBE1, OBE2, RTM1, RTM2, SYTA
